TRPS1 (transcriptional repressor GATA binding 1)
Homo sapiens, ChEA3 tissue library, other lower GI

Content: genes co-expressed with the factor in samples of this tissue

Co-expressed genes (300):
CCDC169, TECRL, RP11-749H20.3, LHFPL5, TRAPPC3L, AC000367.1, SHOC1, KIAA0825, CYP46A1, DDHD1, FBXO15, RP11-484L7.2, NXNL2, DELEC1, RP11-317B17.4, TIGD1, CPLANE1, ADAM32, ZNF480, ZNF37A, TMC2, RP11-631M21.7, TAS2R30, PGBD2, CAPS2,
RP11-453N18.1, ZNF254, TEX35, RPS4XP5, AL138479.3, ATM, GADL1, TPRXL, RP11-157K17.5, CFAP69, LECT2, GGNBP1, INTU, RNF138P1, UGGT2, TAS2R64P, CLN5, PRDX3P4, CPN2, LRFN5, GTF2F2P1, PCM1, TMEM14EP, FGF13, KCNV1,
DYNC2H1, ZPBP2, CFL1P1, CYB5R4, IQCF3, ZNF280D, AC002400.1, DYNAP, FCRL5, TET2, PLEKHA5, BNIP3P10, PSMD10P1, SERPINA10, ASB4, EFHC1, ZDHHC15, NOPCHAP1, BNIP3P40, AP002962.1, RAD51B, RP11-432B6.1, SRD5A1, GCSAML, ZBTB20,
TPH2, AC008072.1, FZD3, ZNF638, USP17L7, TRDMT1, RP1-37M3.8, WFDC11, B3GAT1, SHPRH, RP11-351O1.4, ZNF670-ZNF695, BPTF, RP11-801G16.2, PRDM5, XRCC2, RP11-775J23.2, PDS5B, MGA, RP11-393I2.2, VPS13B, STK3, ATRX, THADA, USP34,
AC006994.1, MTAP, ZNF333, TCF4, KMT2C, PUS7L, WFDC12, COA1, AP004289.1, TSEN15P2, CTD-2554C21.2, RP11-75A9.3, MAPK6P3, PREX2, PRH2, RGR, ZNF93, VCAN, HIGD1AP16, RP11-274J7.3, SPATA6L, B4GALNT2, AL023806.1, OSTCP8, ZBTB37,
RP11-1264N5.1, CTTNBP2, ZNF81, DNAH14, PHB1P2, HTRA4, TAS2R3, BAZ2B, AP000866.1, OR11A1, HYDIN2, ZNF451, USP37, ZNF37BP, ALMS1, PDHA1P1, IGFL4, ZNF780A, LCLAT1, ATR, LINC02898, ATXN1, ZNF594, AL596220.1, TAS2R15P,
RP11-95I19.2, TUT4, BRWD1, PIAS2, RP11-72B4.2, ZNF43, ZMYM2, CDH12P2, ZNF704, RP11-568G11.4, DEFB108B, PIK3C3, SOX5, GPR137C, PSME4, RP11-631M6.3, POTEC, PHIP, FNTA, ICE2, KYNU, NF1, ERVW-1, FAM185BP, MON2,
TTC3, AC073052.1, RP11-39E3.5, ZNF621, HRNR, RESF1, MBD5, RP11-536C10.3, MYO9A, RPS29P22, TCF12, RP11-86K22.1, PHF20L1, NECTIN4-AS1, POU5F2, RP11-539G18.1, CTD-2540L5.9, ZNF471, DDX18P5, RIF1, UNC80, SMG1, RUFY3, HECTD1, CCDC171,
PTPN4, CCDC144BP, HACE1, MMS22L, RP11-809N8.6, ABI2, RP11-712B9.6, RAB11FIP1P1, DDX18P1, SPATA31G1, SLFN12L, RPL9P16, SYNE1, ERCC6L2, SNRPGP18, PCNX4, RANBP2, NUDT13, TAS2R50, AC092881.1, CHCHD4P5, TRIM33, ATF7IP, ZNF562, RPL23AP50,
TEX9, MAP1LC3BP1, RP11-52I18.1, RP11-277I20.2, RP11-474L11.5, AC109631.1, UBE2CP1, RP11-301M17.2, RP11-455G16.1, AC104058.1, RP11-373N22.4, RP11-406H23.5, DUTP7, MACF1, TP53BP1, RP1-130L23.1, ZNF493, NPAP1, ZFYVE16, RP11-95J11.1, ZNF121, S100PBP, AKR1B15, RSPRY1, RP11-201O14.2,
RP11-689J19.1, ZNF736, HOOK3, SESN3, RP11-315D13.1, MYLK3, TRIP11, EFCAB6, ZNF678, DGKH, ARHGAP28, ATP6V0E1P1, RNF152, ZNF737, TAS2R13, ZC3H11D, RP4-591B8.2, FNDC3B, KANSL1L, MARK2P8, MATR3, ANGEL2, CLDN20, SACK1A, RUFY2,
FER, PTPN20, RP1-224A6.8, GOLGB1, MRTFB, AL137164.1, GXYLT2, RAD51AP1P1, MAGI2, SUPT20H, OR52B6, TASOR2, TTC7B, DDX3P2, CCDC83, RP11-329J18.4, RP11-203I2.2, RALGAPA1, OR13D3P, RP11-379F4.1, ZBED6, CCDC172, CCDC144A, RP11-342L8.2, TOGARAM1
